# type 2 neuromedin U receptor binding

Organism: Homo sapiens
Source: Gene Ontology annotations
Aspect: molecular function
Evidence codes: IDA direct assay

Binding to a type 2 neuromedin U receptor.

Genes annotated directly (1):
- NMU (neuromedin U): enables, IDA PMID:10894543; IDA (has input UniProtKB:Q8BZ39) PMID:36575163

Identifier: GO:0031840
Parent terms: is a neuromedin U receptor binding
